Set: hsa-miR-3190
Species: Homo sapiens
Database: Harmonizome dataset TargetScan Predicted Nonconserved microRNA Targets
Link: http://www.targetscan.org/cgi-bin/targetscan/vert_70/targetscan.cgi?mirg=hsa-miR-3190
Set type: microRNA
Association: target gene-microRNA associations predicted using nonconserved miRNA seed sequences
Measurement: association by computational motif search

Genes (483):
DRC2, DMXL1, ZNF331, CKLF, BMERB1, CCNE1, CDK1, NEIL1, PPIL1, COX10, FCGR2C, SNX20, HNRNPLL, TIGD6, NLGN1, CCDC28A, S100Z, RBM34, PSMA4, RAP1A, HLA-DRB5, HLA-DRB4, PRMT2, PCSK1, DDX52,
HLA-DRB1, TRAM2, PITPNC1, NR1H4, PDSS2, SRARP, TMEM95, YJU2, CLEC9A, TGM6, TMEFF1, ACADSB, ING4, GALE, LINC03042, SPTLC3, EPCAM, MYH15, INF2, GEN1, CWC27, ZFAND4, EYS, RBMXL1, PACRG,
ATXN7L1, EPPIN, MSANTD3-TMEFF1, STAU2, H1-7, PARG, TMEM106C, POP5, ANKRD55, OOSP2, ZNF225, MT2A, DNAJC9, DNAH12, ZPR1, CRBN, KIAA0930, MAPRE1, UMPS, DNAI4, TMEM229A, SLCO2A1, IPO9, HAAO, AKAP3,
FCGR2A, ZBED3, SUMO4, TRDMT1, BNIP5, CARHSP1, TAGAP, ALDH9A1, CHTOP, RABGEF1, ZFYVE21, NQO1, POLR3GL, KYAT3, RNF186, VNN1, TBC1D2, GAPT, CALCOCO2, CSKMT, ALKBH1, SRRT, PDAP1, C4orf46, SLC37A2,
MCOLN3, TAX1BP3, FAM89B, LRRFIP1, RIBC1, CABP4, BTD, KRT74, AHNAK2, DISC1, CORO7, ENSA, AACS, HILPDA, TLNRD1, ZNF286B, EFEMP1, GKAP1, GRIK3, TIMM10B, ZNF286A, IL1R1, ABTB3, PCARE, ZNF630,
GIMAP6, NR4A1, GPR108, PPP1R3B, GPLD1, DBNDD1, TOR1A, ZNF324, EPM2A, C5orf63, CNTNAP3B, ZNF324B, NRAS, IQCJ, MARCHF3, ELK1, OSBPL3, OPHN1, SYCN, TMEM14B, CS, TAF1C, AHSA1, KLHL12, SLC25A11,
AHR, DUOX2, CSRNP2, MEOX2, GLDC, TMEM14C, C6, MRPL35, CNNM2, STMN1, LRIT2, CCR3, DACT3, TMEM268, FOXK2, PLEKHA1, R3HDM1, ARHGAP32, MOG, S1PR3, MOB3B, CBFB, ZNF425, SNX18, ZNF575,
FAM110B, HEMK2, SLC4A1, TK2, CELF3, ZNF445, AKAP11, SMOC2, LPIN1, CFHR3, BCL6B, FZR1, GSTT1, FRMD1, ATG14, KLHL9, DNAJC15, SLC25A4, TUFT1, PRR13, MAPKAPK3, UBL4A, DLL4, ZMYM2, BMP1,
MSH3, ZNF655, SEMA4B, C16orf82, SCRT2, PRSS16, TMEM236, CD80, CDHR1, SH3BGR, FGF23, ACOX1, COQ10A, C8orf58, ACBD3, STING1, MLEC, BCAP31, PPP2CB, TNIP3, ALG13, CENPP, SH3TC2, ZNF557, VANGL2,
PERP, FHL5, HUS1, SLC12A2, SCCPDH, NCOR1, APLP2, CFHR4, MSRB2, HGF, RNPEPL1, SEMA5A, PAEP, GPR137, SLC22A11, CMPK2, GALNT17, RFC1, POLR3K, DHDDS, MAPK11, HOXA1, ANP32A, AP5Z1, NAV2,
CTCFL, SPTBN1, TCOF1, NPY5R, CD84, KRT6C, RTL10, SASH1, VAMP1, KLK6, PSME3, LYSMD3, PHF7, SLC5A1, E2F7, RSPO4, RND1, SMAD2, PYDC1, MEDAG, LNX2, RUNDC3A, C1R, RPS20, IFFO2,
HIGD1A, SDC2, POLE4, CENATAC, ATP6V1G1, SEMA4D, LGALSL, C6orf89, RMI1, MCMDC2, BIRC5, DENND5A, MARCKSL1, HPS4, DPY19L4, LSM3, RUSF1, ITGA2, KRIT1, MFHAS1, EDRF1, LYRM7, TMEM97, S100B, LLGL2,
TXLNB, IGF2R, ELF5, ARGLU1, COBLL1, PDPR, PIGM, RMI2, SKA2, KLHL18, P2RX1, ZNF844, SLC25A30, SIRPD, FGA, HTR1D, CTSK, KRT6A, ENY2, XG, HLA-DMB, MRPL4, TOR3A, SELL, GOLGA7B,
ATRX, ZNF440, TECPR2, IFFO1, PITPNA, MYD88, CYP3A43, CCT5, TMT1B, CAAP1, GRIN2A, TDRD1, HLA-DRB3, EP400, FUT6, ALG10B, MUCL3, TET3, MAP7D3, ADORA3, CCNI2, DYNAP, HSPB8, EME1, APCDD1L,
POLR3D, SEC14L3, SLC22A13, SAE1, CBX6, NXPE4, GLUD1, MXD4, CSPP1, AMIGO1, ZNF287, RBM19, TTC9, IL24, FMNL2, NETO2, AK5, ZNF367, ARMC8, AKAP10, FBXW2, C11ORF48, SLC7A6, ELP3, MARCHF2,
TRIM44, RAB29, ZNF559, DBT, DIO1, TMEM254, VWA5A, ANKRD13A, TMLHE, COL4A1, IRS2, CYFIP1, DDX51, KCTD4, TPM3, CCR1, SLC43A3, TMPRSS4, FAF2, ZNF169, MAT1A, RBSN, HMOX2, GUCA1B, GAB1,
ARHGAP24, CD300LG, MED21, ST6GAL1, FBXO36, TMED2, DYRK1A, ABHD14B, LMF2, PIGS, SOST, NPY4R, P2RY8, MYO5C, STOM, SCARA5, KCNMA1, TEX2, GOLPH3L, NIPSNAP2, PDK1, RALBP1, SLC17A4, FDCSP, TTC5,
MAP10, EIF1AY, CREB1, SPATA31A6, FMNL3, CHRNE, JMJD6, ABI2, DEPP1, RUFY3, TBC1D2B, COL5A2, ARHGAP1, SLC8A2, TCHP, CCNG1, ZNF627, EBPL, TP53I11, ARHGAP30, MAPKAP1, AAR2, AOC3, ADPRH, LEPROT,
USP18, LANCL3, ZFP2, ENO2, DSG2, TDRD3, ENAM, WFIKKN2, ATP11C, MTMR3, CLDN16, BAGE2, BAGE3, COPS2, ETV4, SPATA31A7, ARHGDIB, KNCN, CLXN, ZNF519, CASP14, C1orf116, CLNS1A, ZNF548, B2M,
MTFR1L, SERTAD3, RUBCNL, MAF, SPATA31A3, EHD3, SPATA31A5, CYBC1
